Gene set: SNU407
Species: Homo sapiens
Database: Harmonizome dataset CCLE Cell Line Gene CNV Profiles
Description: cell line derived from large_intestine (Cancer Cell Line Encyclopedia)
Set type: cell line
Association: gene-cell line associations by copy number variation of gene across cell lines
Measurement: copy number variation by microarray

High copy number (780):
ATP1A4, AMY2A, MIR3156-3, EFNA1, DPM3, SLC50A1, MIR92B, MUC1, THBS3, MTX1, KRTCAP2, TRIM46, NRCAM, PPP2R2B, FAM163A, TOR1AIP2, RGSL1, TOR1AIP1, LINC00272, GLUL, CEP350, TEDDM1, NPHS2, TDRD5, GBA1,
ZNF648, STX6, LINC01699, MR1, IER5, KIAA1614, RNASEL, LOC284648, RGS16, RGS8, TEX35, MIR4424, C1orf220, GBA1LP, SHCBP1L, CACNA1E, TOR3A, FAM20B, ANGPTL1, MIR3121, RALGPS2, LAMC2, LAMC1, DHX9, NPL,
LHX4-AS1, FLJ23867, QSOX1, LHX4, SERTAD4-AS1, SERTAD4, SYT14, XPR1, PTGS2, PLA2G4A, SMG7-AS1, NCF2, SMG7, APOBEC4, ARPC5, BRINP2, G0S2, HSD11B1, UTP25, MIR4260, LOC730102, RASAL2-AS1, TAF5L, URB2, ABCB10,
RGS2, RGS13, RGS1, LPGAT1, KCNH1, RD3, LINC00467, TRAF5, NEK2, SLC30A1, RCOR3, MIR1278, GLRX2, ABL2, TSEN15, COLGALT2, CR2, H3-3A, RCSD1, MPZL1, MPC2, ACBD6, EDEM3, PLXNA2, ODR4,
OCLM, PDC, NMNAT2, MIR488, PAPPA2, CAMK1G, C1orf74, TRAF3IP3, IRF6, LAMB3, SDE2, LEFTY2, C1orf21, CR1L, CR1, SEC16B, ACBD3, MIXL1, PTPRC, INTS7, DYRK3, MAPKAPK2, IL10, IL20, IL19,
CD55, IL24, KIAA0040, ACTA1, NUP133, SPHAR, NSL1, TATDN3, FLVCR1-DT, FLVCR1, VASH2, ANGEL2, RAB4A, RNF187, DISC2, GPR161, SFT2D2, TIPRL, H2AC25, MIR4666A, H2BC26, RO60, UCHL5, MAP10, NTPCR,
RASSF5, SIPA1L2, RPS10P7, TPR, PRG4, STYXL2, GPA33, MAEL, SMYD2, ZNF281, STUM, RPS6KC1, ILDR2, BATF3, NENF, SNORA16B, GARIN4, PARP1, PACC1, TADA1, POGK, FMO9P, MIR3122, ATP6V1G3, PYCR2,
LEFTY1, LINC00538, PROX1, MIR4742, CNIH3, DCAF6, MIR29C, MIR29B2, LOC148696, CD34, GS1-279B7.1, IVNS1ABP, ATF3, ASTN1, LOC100130093, ZNF847P, JMJD4, MIR5008, SNAP47, WNT9A, GUK1, GJC2, PRSS38, IBA57, ZNF678,
WNT3A, C1orf35, ARF1, MRPL55, MIR3620, CD46, EGLN1, LIN9, MIR181B1, MIR181A1, CCNQP1, LINC00862, DTL, PFKFB2, YOD1, C4BPB, C4BPA, FCMR, FCAMR, PIGR, C1orf116, MRPS14, CACYBP, TNN, TSNAX,
DUSP5P1, DDX11L10, RHOU, GPR52, LOC100505918, MIR557, XCL2, TBX19, ANKRD36BP1, XCL1, TRIM17, H3-4, GREM2, TRIM11, HHAT, MAP3K21, EXOC8, SPRTN, DDX59, KIF14, FBXO28, TP53BP2, RGL1, CSRP1, CREG1,
CD247, POU2F1, HMCN1, RASAL2, DISP1, CENPF, ATP1B1, PPP2R5A, ADCY10, SCARNA3, MIR4735, LBR, MIR1231, MIR5191, ZNF669, LINC02897, ZNF670, NR5A2, PSEN2, OR2L1P, CNIH4, WDR26, OR2L5, MIR320B2, OR2AK2,
OR2T5, BRINP3, CCDC185, TLR5, RGS21, SUSD4, RNF2, NIBAN1, SNORA36B, MIR664A, IARS2, MIR215, MIR194-1, AURKAP1, RAB3GAP2, HLX, MTARC1, RGS18, MIR4427, KCNK1, LINC02817, PGBD5, SNRPD2P2, RC3H1, KIF26B,
DUSP10, EIF2D, NAV1, LINC00582, ZNF496, VN1R5, DEGS1, NLRP3, OR2C3, OR2W5, GCSAML-AS1, OR2G3, OR2B11, GCSAML, OR2G2, SRP9, CAPN8, MIR1537, CRB1, COP1, TTC13, ARV1, GOLGA8S, FAM89A, MIR1182,
FSAF1, GNPAT, LOC149373, MIR205, MIR205HG, LEMD1-AS1, SLC60A1, MIR135B, CDK18, LOC284578, LEMD1, MIR3916, OR2L3, OR2L2, IKBKE, OR2T4, OR2M1P, UBE2T, PHLDA3, OR2T12, OR2T33, OR14C36, OR2M7, OR2M2, OR2M3,
OR2M4, OR2M5, SLC45A3, TNNT2, LAD1, ZBTB41, TNNI1, ELF3, NVL, TIMM17A, LMOD1, ITPKB, GPR37L1, RPS7P5, COQ8A, CDC42BPA, ELK4, LOC284581, SLC26A9, PM20D1, RAB29, SLC19A2, CCDC181, BLZF1, SLC41A1,
NUCKS1, BPNT1, SLC30A10, EPRS1, RNU5F-1, SHISA4, IPO9, OR14A16, OR13G1, OR11L1, OR2W3, OR1C1, TRIM58, OR6F1, C1orf115, SCYL3, METTL18, SRGAP2, CCSAP, MARK1, PCNX2, ERO1B, GPR137B, NID1, CAPN9,
HHIPL2, TAF1A, LGALS8-AS1, PTPN14, SLC35F3, AGT, SERPINC1, ZP4, B3GALT2, LOC100130331, MTARC2, AVPR1B, RUMY1, CTSE, LINC01341, MIR3658, HSD17B7, CCDC190, CAPN2, F13B, C1orf53, LHX9, COG2, OR2T6, ASPM,
TRIM67, DENND1B, ZNF124, TMCO1, FIRRM, TMEM9, IGFN1, CYB5R1, KDM5B, PCAT6, ADIPOR1, GALNT2, RNPEP, ZNF695, PTPRVP, PTPN7, ARL8A, ADORA1, LOC255654, GNG4, MYOG, PPFIA4, NTMT2, MIR3119-2, MIR3119-1,
GGPS1, B3GALNT2, TBCE, KCNT2, LINC01139, DPT, OR2L8, OR2T8, F5, KCTD3, SELP, SELL, TNFSF4, TNFSF18, SNORD79, SNORD78, SNORD75, GAS5-AS1, SNORD74, SNORD81, SNORD76, SNORD80, ZBTB37, SNORD77, GAS5,
SNORD44, SNORD47, LOC100506023, METTL13, OR2G6, BTG2, BTG2-DT, CHI3L1, CHIT1, LYPLAL1, MIR3120, MIR199A2, MIR214, DNM3OS, SUCO, MIR4671, ZNF670-ZNF695, LINC00626, OR2T1, AIDA, BROX, FAM177B, MIA3, LRRN2, SWT1,
HEATR1, LYPLAL1-AS1, TGFB2-AS1, LYST, C1orf198, GPATCH2, MGST3, LOC440700, TGFB2, ALDH9A1, OR2T3, LINC01142, GORAB, SPATA45, SCCPDH, TMEM183A, FMO6P, MIR1295A, MIR1295B, FMO3, RGS4, LOC100505795, FAM78B, MIR921, DDR2,
TFB2M, CACNA1S, ASCL5, PPP1R12B, LOC148709, MGAT4EP, RABIF, OBSCN, PKP1, VAMP4, MYOC, RRP15, NEK7, OR2T27, ZBED6, FMOD, SELE, OPTC, ACTN2, PRDX6, SOX13, CENPL, AHCTF1, PRELP, FASLG,
SLC9C2, LAX1, ETNK2, REN, SNORA77, LINC00260, ATP2B4, MIR3123, PIGC, C1orf105, CHRM3, TNR, TMEM81, TRMT1L, LINC00628, ZBTB18, DESI2, CNTN2, MTR, NFASC, LINC00210, LGALS8, RXRG, LMX1A, LRRC52,
KLHDC8A, PRRX1, EDARADD, LOC440704, KISS1, GOLT1A, KIF21B, NUAK2, CNST, FMO2, OR2L13, NUF2, FMO1, MROH9, MAP1LC3C, TOP1P1, ADSS2, LGR6, LINC01347, KLHL12, FH, DSTYK, ENAH, KIFAP3, KLHL20,
SNRPE, LINC00303, ZC3H11A, DARS2, LOC730159, FMO4, OR14I1, RBBP5, COA6, EXO1, MIR4753, MDM4, PIK3C2B, PPP1R15B, DNAH14, MYBPH, ZNF692, ZNF672, MIR3124, SH3BP5L, LOC400794, PGBD2, TMCC2, INAVA, GPR25,
NME7, CAMSAP2, TARBP1, UCK2, PRRC2C, ANKRD45, PLD5, MIR181A1HG, MIR556, SPMIP3, SPATA46, LINC01354, CHML, OPN3, ARID4B, CATSPERE, MIR4677, LYPD8, USH2A, WDR64, UAP1, KMO, DUSP12, MIR4654, UHMK1,
C1orf226, SH2D1B, LOC339529, DRC8, HNRNPU, COX20, RHEX, CFHR5, PEA15, DCAF8, CASQ1, LINC01132, IRF2BP2, LINC00184, SLAMF6, FCRLB, KCNK2, PYHIN1, CFAP126, PEX19, NHLH1, OLFML2B, SDCCAG8, DNM3, RGS7,
NOS1AP, FCRLA, OR10J3, AIM2, FCER1A, IFI16, ACKR1, CADM3-AS1, CADM3, OR10J1, CRP, APCS, LY9, SDHC, MPZ, UFC1, USP21, PPOX, B4GALT3, NIT1, DEDD, PFDN2, KLHDC9, ADAMTS4, SLAMF7,
CFHR2, SLAMF1, CD84, SUMO1P3, NCSTN, COPA, CFAP45, FCRL6, DUSP23, VSIG8, SLAMF8, SNHG28, ESRRG, VANGL2, PLEKHA6, UPK3B, OR10J5, ITLN1, TOMM40L, APOA2, NR1I3, MIR5187, FCER1G, NDUFS2, CD244,
ARHGAP30, NECTIN4, TSTD1, USF1, ITLN2, F11R, PBX1, OR6K6, OR6N1, LINC01133, TAGLN2, PIGM, KCNJ10, IGSF9, KCNJ9, IGSF8, ATP1A2, SLAMF9, RGS5, OR6K2, OR6K3, OR10Z1, OR6N2, SPTA1, MNDA,
CD48, TTC22, AXDND1, OR2T2, KRTAP4-7, PCP4L1, SOAT1, OR6Y1, OR10X1, OR6P1, SMYD3, AKT3, EPHX1, SPATA17, OR10K2, OR10T2, OR10K1, OR10R2, CD1B, CD1E, CYCSP52, ETV3, ETV3L, MIR765, LRRC71,
ARHGEF11, CD5L, CD1C, CD1A, LOC646268

Low copy number (43):
- LILRA3 (leukocyte immunoglobulin like receptor A3)
- LINC02880 (long independently transcribed non-coding RNA 2880)
- ST6GALNAC5 (ST6 N-acetylgalactosaminide alpha-2,6-sialyltransferase 5)
- CACUL1 (CDK2 associated cullin domain 1)
- PPARG (peroxisome proliferator activated receptor gamma)
- GMDS (GDP-mannose 4,6-dehydratase)
- VWDE (von Willebrand factor D and EGF domains)
- MRPL19 (mitochondrial ribosomal protein L19)
- TPTEP1 (TPTE pseudogene 1)
- ELF1 (E74 like ETS transcription factor 1)
- SIL1 (SIL1 nucleotide exchange factor)
- ZNF890P (zinc finger protein 890, pseudogene)
- TMEM63A (transmembrane protein 63A)
- CTNNA1 (catenin alpha 1)
- RBMS3 (RNA binding motif single stranded interacting protein 3)
- DNAJC6 (DnaJ heat shock protein family (Hsp40) member C6)
- METTL15 (methyltransferase 15, mitochondrial 12S rRNA N4-cytidine)
- LOC643542
- MSH2 (mutS homolog 2)
- INTS12 (integrator complex subunit 12)
- GSTCD (glutathione S-transferase C-terminal domain containing)
- FLJ37035
- TEX36 (testis expressed 36)
- LOC283038 (uncharacterized LOC283038)
- MMP21 (matrix metallopeptidase 21)
- EDRF1 (erythroid differentiation regulatory factor 1)
- UROS (uroporphyrinogen III synthase)
- MIR4484 (microRNA 4484)
- BCCIP (BRCA2 and CDKN1A interacting protein)
- DHX32 (DEAH-box helicase 32 (putative))
- CNTNAP2 (contactin associated protein 2)
- NEDD4L (NEDD4 like E3 ubiquitin protein ligase)
- SLC25A33 (solute carrier family 25 member 33)
- FANK1 (fibronectin type III and ankyrin repeat domains 1)
- LINC00965 (long independently transcribed non-coding RNA 965)
- ARHGEF38 (Rho guanine nucleotide exchange factor 38)
- STAG3L3 (STAG3 cohesin complex component like 3 (pseudogene))
- LOC541473
- NSUN5P2 (NSUN5 pseudogene 2)
- NCF1B (neutrophil cytosolic factor 1B (pseudogene))
- GTF2IRD2P1 (GTF2I repeat domain containing 2 pseudogene 1)
- USP17L4 (ubiquitin specific peptidase 17 like family member 4)
- USP17L1 (ubiquitin specific peptidase 17 like family member 1)
